CAPZA3 (Homo sapiens): relations recorded in curated interaction databases

CAPZA3 interacts with ACTG1 (HPRD) [PMID 12029070]; ASH2L (BioGRID) [PMID 34079125]; CAPZA2 (HPRD) [PMID 12029070].
CAPZA3 is in a complex with CAPZB (CORUM) [PMID 28104696].